argininosuccinate synthase activity
Arabidopsis thaliana, Gene Ontology annotations

Catalysis of the reaction: ATP + L-citrulline + L-aspartate = AMP + diphosphate + (N(omega)-L-arginino)succinate.

Identifier: GO:0004055
Parent terms: is a ligase activity, forming carbon-nitrogen bonds
Aspect: molecular function
Evidence codes: IBA biological aspect of ancestor; IEA electronic annotation

Genes annotated directly (1):
- AT4G24830 (arginosuccinate synthase family): enables, IEA; IBA
